cerebral arterial disease
Homo sapiens, DISEASES (Jensen lab), knowledge channel; confidence from 1 to 5

Pathological conditions of intracranial ARTERIES supplying the CEREBRUM. These diseases often are due to abnormalities or pathological processes in the ANTERIOR CEREBRAL ARTERY; MIDDLE CEREBRAL ARTERY; and POSTERIOR CEREBRAL ARTERY.

Identifier: DOID:3527
Synonyms: cerebral arterial diseases; Cerebral Artery Disease; Cerebral Artery Diseases
Parent terms: is a artery disease; is a intracranial arterial disease
Child terms with annotated genes: Moyamoya disease (1); CADASIL (1); cerebral amyloid angiopathy (13)

Genes annotated directly (1):
- RNF213 (ring finger protein 213): confidence 5, MedlinePlus

Further genes annotated to more specific terms (14):
AGRN APCS APOE APP CLU CST3 GPC1 HSPG2 ITM2B NOTCH3 SDC1 SDC2 SDC3 SERPINA3
